Organism: Homo sapiens
Source: Harmonizome dataset TISSUES Experimental Tissue Protein Expression Evidence Scores
Set type: tissue
Association: protein-tissue associations by integrating evidence from experimental studies
Measurement: association by data aggregation

Genes (257):
DDI1, FCGBP, AHNAK, GPI, TLN1, FLNC, FLNB, COL12A1, MYH14, NRIP1, NHERF4, MYH9, SPTBN1, CEBPB, FLNA, HSPG2, MYH6, VCL, LMBRD1, PRPF8, EIF3A, SNRNP200, IRF7, CLTC, CPS1,
FBN1, ALB, IQGAP1, COL6A3, TRIP13, SLC9A1, MYOF, PARP1, HDLBP, LMNB2, AKAP12, COPA, LAMA5, SACS, ANXA6, GCN1, LAMC1, LAMC3, HSP90B1, VCP, EPRS1, LRPPRC, UGGT1, AGL, TPR,
GKAP1, EEA1, FASN, SI, TF, DCC, TUBA1A, LSAMP, NID1, MVP, MYO7B, MYO7A, YARS1, RPL41, C1orf56, HSPD1, QARS, STIP1, NUCLEOLIN, RPS16, RPS11, RPS13, YBX1, MTHFD1, EEF2,
SMARCC2, NDUFS1, RPL36A, RPS15, RPS15A, SNORA29, MATR3, HADHA, NUP210L, MTTP, CRMP1, RPLP1, MEF2C, LARS1, MSN, TNC, MCM2, SYNPO2, UBA1, MUC2, PDIA2, PDIA3, PDIA4, EHD1, HUWE1,
RTN3, KPNB1, RTN4, UBA6, NNT, RPS19, SF3B3, RPL24, RPS8, RPS5, RPS6, USP48, KIF5C, RPN1, HSPA8, HSP90AA1, SERPINA1, RPL27, TPP2, USP7, SND1, CAPN1, CALM1, RPL17P9, TPT1,
STMN2, SF3B2, SF3B1, ABCC11, MAP1B, LAMA4, RPS27A, SPATA17, BEX3, PLEKHA7, MORF4L2, EZR, TMSB4XP8, RTN1, RDX, GIGYF2, EIF4A2, PLCB3, A2M, GPM6A, RPL18A, FBXO28, SFPQ, LAMB2, XRCC5,
NGRN, MYO6, XRCC6, BPHL, RPS18, BASP1, KCNK15, UBC, UBB, CTNND1, IPO5, TRIM28, AGRN, TMSB10, RPS25, RPS23, LMNB1, CLCA1, RPS24, LONP1, EMILIN1, PYGB, RPL37A, ANXA2, AP2B1,
LTA4H, EIF3L, NCKAP1, CCNI, TKT, RPS29, GLG1, DNAJC13, ACO1, ACO2, RPL5, RPL4, RPL6, RPL9, RPL8, SNX32, PFKL, CALM2, SUPT16H, DHX16, ATP5F1A, AP2A1, SYNM, TMSB4X, HDAC1,
PSMD1, WDR1, FTH1, RACK1, DHX15, HNRNPM, UCHL1, EML6, RPL32, RPL34, RPL39, EIF4G2, VARS1, EFTUD2, RPS3A, YWHAE, ROCK1, MYO1A, RPL30, YWHAQ, TSC22D1, MED14, RPL27A, CCT5, CCT7,
CCT3, CCT2, CCT8, CAD, CSE1L, IARS1, MYO1D, DCTN1, XPO1, APOA1, EEF1B2, COPB2, COPB1, ANPEP, HNRNPUL2, NPEPPS, PXDN, COL6A1, AFP, DYNLL1, FAM81B, DPYSL2, RAD50, P4HB, HK1,
RPL37, TOP2A, TOP2B, AARS1, TLN2, RBFOX2, COL6A2

Gene list: embryo
An animal in the early stages of growth and differentiation that are characterized by cleavage, the laying down of fundamental tissues, and the formation of primitive organs and organ systems; especially: the developing human individual from the time of implantation to the end of the eighth week after conception. (BRENDA Tissue and Enzyme Source Ontology, BTO_0000379)
